# Natural killer T(NKT) cell, Brain

Organism: Mus musculus
Source: CellMarker 2.0
Tissue: Brain
Condition: normal

Marker genes (4):
- Cd8a (CD8 subunit alpha): experiment (PMID 34949812)
- Cd8b1 (CD8 subunit beta 1): experiment (PMID 34949812)
- Gzma (granzyme A): experiment (PMID 34949812)
- Nkg7 (natural killer cell group 7 sequence): experiment (PMID 34949812)

Papers: Benchmarking atlas-level data integration in single-cell genomics. Nature methods 2021 (PMID 34949812)
